Kinase: ABL2 (ABL proto-oncogene 2, non-receptor tyrosine kinase)
Organism: Homo sapiens
Source: KEA3, BioGRID 2021 library
Content: binding partners from BioGRID

Interacting proteins (49):
ABI2, PSMA7, BICD1, STAT3, BAG5, KIT, HCK, ERBB2, BICD2, TRIM25, HSPBP1, ERBB3, JAK1, MET, ABL2, CRK, VIRMA, CUL4A, MED28, HRAS, EPHB2, COXFA4L3, NCK2, TPD52L1, PIK3R3,
FBXO38, AXL, GPX1, ZMAT1, PDGFRB, NTRK1, NEDD4L, GRB2, MDM2, SORBS2, EGFR, MAP3K10, NCK1, TRIP10, ABL1, NEDD4, RIN1, CDC37, OIP5, DOK1, CAT, AR, ERBB4, HSPA8
